# ZNF729 (zinc finger protein 729)

Organism: Homo sapiens
Source: ChEA3 tissue library, upper GI
Content: genes co-expressed with the factor in samples of this tissue

Co-expressed genes (300):
IGKV1D-33, ZNF705EP, IGHGP, ENPP7P3, BMS1P3, GCSHP3, RBMY2AP, PPP1R2P2, FRG2KP, RP11-474N8.9, RP11-1221G12.2, RP11-132M7.2, UGT2B27P, AP002884.2, RBMY2BP, KRT37, OR10AB1P, RP1-172H20.4, RP1-172N19.1, GRIFIN, OR5BK1P, RP11-274B21.13, C5orf67, PFN1P10, RP11-1036E20.7,
MT1CP, CYP4A26P, RP11-100G15.12, TRGV1, CATSPERZ, ADAM21, OOSP1, AC027682.1, ACOT6, MT1DP, MAL2, EIF4BP2, RP11-403I13.9, KRT18P7, XXBAC-BPG32J3.20, DRC11L, MAGEB17, AC012501.3, BMS1P7, RP11-613H2.1, LBP, CDRT15P1, CTD-2007N20.1, RP11-141C7.5, CYP4F25P,
CTD-2547E10.6, RP11-495P10.10, RP11-369J21.13, AC131097.4, MED28P7, MYBPC1, SAA4, RP11-303G3.6, YWHAEP3, ORM1, TUBA3E, SAA2-SAA4, RP11-84A14.6, KRT8P46, AP005242.1, ANTXRLP1, RP11-193F5.4, CLDN34, GPR79P, HHATL, AC096579.13, IGKJ2, OR52V1P, CTD-2285G11.1, PDZK1P1,
ANKRD20A17P, AQP2, RP11-55J15.2, NUP210P3, UOX, RP11-69H7.2, PGBD4P3, RNF2P1, RP11-73B2.6, DEFB109B, AC010642.2, HNRNPA1P7, RP11-262H14.11, KRTAP5-2, IGKJ1, MRPS6P2, DPPA2P4, AC010547.9, RBMY2CP, RBMY2DP, CH17-478G19.2, FAM25BP, RP11-236F9.2, RP11-885B4.2, AC004381.8,
SPDYE18, TRGV2, TRGV4, RP11-741G21.1, BMS1P21, BP-2171C21.2, AC007272.3, ANTXRL, TTN, RPSAP65, RP11-403P17.5, PRSS51, PCBP2P1, RP11-65N13.6, LDC1P, AC018804.6, NUS1P2, KCNK4, RP11-404P21.9, HPD, SPTLC1P1, HCG22, RP11-618P13.1, OR7E28P, IMPA1P1,
RP11-50E11.2, PPP1R2P1, AL450992.6, BPIFB9P, KRT18P60, WHR1B, XXBAC-BPG181B23.6, HMGN2P35, RP3-511B24.5, MYOT, TRIM17, TUBA3D, RP11-58C22.1, DDIT4L, AC114737.3, RPL23AP1, IFITM4P, OR8T1P, RP11-157L3.6, TSSK1B, TMSB4XP6, RP3-465N24.5, RP11-96A1.4, CACNA1S, SFTA3,
TRBV27, OR52H2P, C3orf85, IGKJ4, SIGLEC22P, RNY4P13, PKD1L3, RP11-392E22.5, DUXAP8, KRT18P34, RP11-403I13.4, ST3GAL1P1, OR6E1P, FAM91A3P, RP11-454P7.3, AGAP13P, RP11-23J9.6, CTD-2313N18.7, RP11-690I21.3, SNX18P26, NLRP3P1, KLRC4-KLRK1, NBPF5P, RP11-645C24.4, IGKV3OR2-268,
RP11-23J9.7, NBPF7P, CTD-2575K13.6, ANKRD18CP, UBE2L4, OR5BT1P, CPO, HSD3B1, AF001550.9, RBBP4P2, RP11-508N22.9, TSSK2, RP11-402G3.3, RP13-228J13.10, TRGV3, RP11-702H23.2, RP11-723O4.3, RP11-119J18.1, AC003958.1, KRT41P, RP11-848G14.2, ENPP7P4, RP11-343C2.9, UMOD, LDHAL6B,
UBE2L2, GAPDHS, HSFY2, AC093724.2, XX-FW81066F1.2, FAM238A, RP11-15B24.3, REG3G, RP11-119F19.4, RP11-231I13.2, OR5BA1P, PARP4P3, YTHDF3, CTC-250P20.2, LRRC37A15P, FGL1, RP11-119D9.4, ZBTB32, SLC25A24P1, CSPG4P13, CRP, RP11-360O19.1, RP11-605P22.1, TPBGL, RP5-1173I20.1,
IFNWP19, SYT14P1, RP11-81A22.5, AC092573.2, SERTM2, MRPL35P3, NPIPB1P, DPYS, AC073464.7, MYH7, CAPN3, OR6F1, SIGLEC6, RNASE2, GOLGA8M, IGHE, KRT8P47, RPL23AP51, BLID, RAB40AL, AC092835.2, FAM90A12, PPP1R2, AC144568.4, OR2C3,
AL365273.1, C3orf80, OR1H1P, ZP3RP, TP53TG3D, RP11-192N10.2, CLCA3P, RP11-244K5.6, LGALS9DP, AC098826.5, CDRT15, AC025263.3, MRPL42P4, ULK4P2, HCG27, LILRA3, RP11-403F21.4, CALML3, NRN1L, HMGN2P38, PRR13P1, IL9RP3, AC007389.1, FDPSP7, FAM25G,
OR51K1P, RP11-343C2.7, RPL29P23, PRAC2, TRGV5, RP11-346M5.1, CSPG4P5, FAM25A, GS1-259H13.13, RP11-551L14.8, TEX12, RP13-210D15.9, RP11-106M3.2, RP11-433C9.3, RP11-184J23.2, LMO7DN, HMGN2P20, RPL23AP25, NDUFV2P1, UBE2Q2P11, PYY2, AC068279.3, RP11-402G3.5, RP11-77K12.5, ACSM5
